microRNA: hsa-miR-3164
Species: Homo sapiens
Database: DIANA-TarBase v9

Targets supported by HITS-CLIP (4):
- ATP5MC3 (ATP synthase membrane subunit c locus 3)
- SRRM2 (serine/arginine repetitive matrix 2)
- ST6GAL2 (ST6 beta-galactoside alpha-2,6-sialyltransferase 2)
- ZNF300 (zinc finger protein 300)
